# larval mushroom body dopaminergic neuron j1

Organism: Drosophila melanogaster
Source: Alliance of Genome Resources curated wild-type expression

Dopaminergic neuron of the pPAM cluster, whose cell body is located in the anteriomedial region of the larval brain. The primary neurite extends posteriorly to the base of the vertical lobe of the mushroom body. It then branches: one branch extends dorsally to form postsynaptic terminals in the superior medial protocerebrum; the other branch runs basomedially to form presynaptic terminals in the medial region of the medial lobe (intermediate toe) of the mushroom body, and between the innervation of pPAM2 and pPAM3 neurons. A single projection crosses the midline to innervate the same domain in the contralateral medial lobe of the mushroom body. It receives input from FBNs and FFNs (Eschbach et al., 2020).

Genes expressed here (2):
- DAT (Dopamine transporter): (third instar larval stage, in situ reporter) PMID:32203499; (third instar larval stage, in situ reporter) PMID:29549237; 1 more
- Vmat (Vesicular monoamine transporter): (third instar larval stage, in situ reporter) PMID:29549237

Identifier: FBbt:00111637
Synonyms: larval DAN-j1; larval dopaminergic pPAM4 neuron; MBE1d
Parent terms: is a larval dopaminergic pPAM neuron
